Organism: Canis lupus familiaris
Source: Gene Ontology annotations
Aspect: molecular function
Evidence codes: IEA electronic annotation

Genes annotated directly (1):
- ABCA1 (ATP binding cassette subfamily A member 1): enables, IEA

Further genes annotated to more specific terms (1):
ABCB1

GO term: sphingolipid floppase activity
Catalysis of the movement of a sphingolipid from the cytosolic to the exoplasmic leaflet of a membrane, using energy from the hydrolysis of ATP.
Identifier: GO:0046623
Synonyms: sphingolipid flippase activity; sphingolipid floppase activity (cytosolic to exoplasmic leaflet)
Parent terms: is a sphingolipid intramembrane carrier activity; is a floppase activity
Child terms with annotated genes: ceramide floppase activity (1)
